DGIdb Drug Targets 2026
Organism: Homo sapiens
Source: Harmonizome
Sets of proteins targeted by drugs by data aggregation

N-[2-(2-IODO-5-METHOXY-1H-INDOL-3-YL)ETHYL]ACETAMIDE: MTNR1A, MTNR1B, CYP2C19, CYP1A2, CYP2D6, CYP3A4
GLICLAZIDE: KCNJ1, ABCC8, KCNJ11, G6PD, CYP2C19, KDM4A
RIZATRIPTAN BENZOATE: SLC22A1, HTR1D, HTR1B, HTR1F, HTR1E, HTR1A
[35S]TBPS: GABRA4, GABRA6, GABRA3, GABRA5, GABRA2, GABRA1
DDP-225: HTR3A, HTR3D, HTR3E, HTR3C, HTR3B, SLC6A2
VECURONIUM BROMIDE: CHRNG, CHRND, CHRNE, CHRNB1, CHRNA2, CHRNA1
  The organic bromide salt of a 5alpha-androstane compound having 3alpha-acetoxy-, 17beta-acetoxy-, 2beta-piperidinino- and 16beta-N-methylpiperidinium substituents. (Chemical Entities of Biological Interest Ontology, CHEBI_9940)
GNE-3511: MAP3K13, MAP3K12, MAP3K9, RPS6KB1, MAPK10, MAPK8
KU-0060648: PRKDC, ATM, PIK3CD, PIK3CB, PIK3CG, PIK3CA
LUMIRACOXIB: HLA-DQA1, HLA-DQB1, PTGS2, HLA-DRB1, PTGER2, CYP2C9
  An amino acid that is phenylacetic acid which is substituted at position 2 by the nitrogen of 2-chloro-6-fluoroaniline and at position 5 by a methyl group. A highly selective cyclooxygenase 2 inhibitor, it was briefly used for the treatment of osteoarthritis, but was withdrawn due to concersns of hepatotoxicity. (Chemical Entities of Biological Interest Ontology, CHEBI_73044)
LOXAPINE SUCCINATE: DRD4, DRD3, HTR2C, HTR2A, DRD2, KCNH2
ELETRIPTAN: HTR1D, HTR1B, HTR1F, HTR1E, HTR1A, CYP2D6
CARBIMAZOLE: TPO, HLA-B, HLA-DRB1, CYP2C9, CYP2C19, CYP1A2
CHARYBDOTOXIN: KCNA6, KCNA10, KCNA3, KCNN4, KCNMA1
IPH-2101: KIR2DS1, KIR2DS2, KIR2DL1, KIR2DL3, KIR2DL2
KETOPROFEN: PMP22, SLC5A8, PTGS1, PTGS2, PTGER2, CYP2D6
  An oxo monocarboxylic acid that consists of propionic acid substituted by a 3-benzoylphenyl group at position 2. (Chemical Entities of Biological Interest Ontology, CHEBI_6128)
AZD8186: PTEN, PIK3CB, HRAS, PIK3CD, PIK3CG, PIK3CA
METOCURINE IODIDE: CHRNA2, CHRNG, CHRND, CHRNE, CHRNB1, CHRNA1
TENOXICAM: PTGS1, PTGS2, PTGER2, CYP2C9, BAZ2B, KDM4A
TG-100-115: RPS6KB1, PIK3CD, MTOR, PIK3CG, PIK3CB, PIK3CA
KETOCONAZOLE: CYP3A43, KCNA10, CYP3A5, ABCG2, VDR, CYP3A4
  A N-carbonylpiperazine that has formula C26H28Cl2N4O4. (Chemical Entities of Biological Interest Ontology, CHEBI_48339)
2'-HYDROXYCHALCONE: CRYZ, ABCB1, GMNN, VDR, NFE2L2, EHMT2
  A member of the class of chalcones that is trans-chalcone substituted by a hydroxy group at position 2'. (Chemical Entities of Biological Interest Ontology, CHEBI_27916)
CIGLITAZONE: STAT3, PPARG, PPARA, PPARD, KAT2A, USP1
  An aromatic ether that consists of 1,3-thiazolidine-2,4-dione with position 5 substituted by a 4-[(1-methylcyclohexyl)methoxy]benzyl group. A selective PPARgamma agonist. (Chemical Entities of Biological Interest Ontology, CHEBI_64227)
METHYSERGIDE MALEATE: CASP6, HTR1A, HTR2B, HTR2C, MAPT, EHMT2
NALBUPHINE HYDROCHLORIDE: OPRK1, OPRD1, OPRM1, CYP1A2, CYP2D6, CYP3A4
PIRETANIDE: SLC12A2, SLC12A1, HIF1A, HSD17B10, EHMT2, AR
PROCAINAMIDE: TAS2R9, COP1, KCNE2, KCNE1, NAT2, SCN5A
  4-Aminobenzamide substituted on the amide N by a 2-(diethylamino)ethyl group. It is a pharmaceutical antiarrhythmic agent used for the medical treatment of cardiac arrhythmias. (Chemical Entities of Biological Interest Ontology, CHEBI_8428)
CHEMBL:CHEMBL584635: APOBEC3F, APOBEC3G, SMAD3, KDM4A, NFE2L2, EHMT2
MILTEFOSINE: PLA2G1B, CSF2, TNF, AKT1, ABCB1, PIK3CA
  A phospholipid that is the hexadecyl monoester of phosphocholine. (Chemical Entities of Biological Interest Ontology, CHEBI_75283)
REL-CISAPRIDE: HPSE, CYP2C9, CYP2C19, CYP1A2, CYP2D6, CYP3A4
